Phenotype: increased cellular 1-methyladenosine level
Species: Schizosaccharomyces pombe
Database: PomBase single-locus phenotype annotations
Description: A cell phenotype observed in the vegetative growth phase of the life cycle in which the amount of 1-methyladenosine measured in a cell is higher than normal.
Identifier: FYPO:0006963
Synonyms: increased cellular 1-methyladenosine level during vegetative growth
Parent terms: is a increased level of substance in cell during vegetative growth

Genes whose perturbation gives this phenotype (1):
- cwh43 (glycosylceramide biosynthesis protein): cwh43-G753R (amino_acid_mutation, Not assayed or wild type, Other) PMID:30072439
